Organism: Homo sapiens
Source: Probes & Drugs

Targets (4):
- PTR1: biochemical pActivity 7.0; cellular pActivity 5.77
- TB08.26N11.790/TB927.8.2210: cellular pActivity 6.96
- LMJF06.0860/LMJF_06_0860: cellular pActivity 6.21
- DHFR (dihydrofolate reductase): biochemical pActivity 5.0; cellular pActivity 4.29

Compound: PD005550
